aminohippuric acid
Homo sapiens, DSigDB

Evidence: text mining of abstracts

Genes named with it (8):
- HK1 (hexokinase 1): PMID 22728397, 20032962, 20512469, 24166669, 22273603, 24744908
- PAH (phenylalanine hydroxylase): PMID 23608810, 22759781, 22180224, 21055620, 22875277
- INS (insulin): PMID 22660901, 21511698, 24125483, 24334175, 23862157
- SLC22A8 (solute carrier family 22 member 8): PMID 22728397, 20512469, 24166669, 22273603, 24744908, 22759781
- SLC17A1 (solute carrier family 17 member 1): PMID 22460716, 23876149, 23876149, 20566650, 20566650
- RAPGEF5 (Rap guanine nucleotide exchange factor 5): PMID 20524839, 24349134, 21738526, 22180224, 24334175
- SLC15A1 (solute carrier family 15 member 1): PMID 23264448, 23264448, 23224978, 23738724, 23313623
- NFKBIL1 (NFKB inhibitor like 1): PMID 20302929, 20360302, 23396419, 23396419, 24911086
